Organism: Homo sapiens
Source: Human Protein Atlas (part 1 of 2)

Genes (605):
- A2M: (tissue enhanced, 4433851427.8 Intensity)
- ABCA3: (tissue enriched, 85259202.6 Intensity)
- ABHD6 (abhydrolase domain containing 6, acylglycerol lipase): (tissue enhanced, 19708326.6 Intensity)
- ADAMTS1: (group enriched, 767612.5 Intensity)
- ADAMTS5: (tissue enriched, 24656.4 Intensity)
- ADCY6: (group enriched, 125175.7 Intensity)
- ADCY7 (adenylate cyclase 7): (group enriched, 1696197.2 Intensity)
- ADGRF5: (group enriched, 522644.4 Intensity)
- AFAP1: (group enriched, 2820961.1 Intensity)
- AFAP1L1: (group enriched, 234284.1 Intensity)
- AGER: (tissue enriched, 405407833.9 Intensity)
- AGR3: (group enriched, 31788737.8 Intensity)
- AHR: (group enriched, 4958052.3 Intensity)
- AKAP17A: (tissue enhanced, 91938182.6 Intensity)
- AKR1E2: (group enriched, 3052079.6 Intensity)
- ALOX15B: (group enriched, 3281433.3 Intensity)
- ALS2CL: (tissue enriched, 647068.0 Intensity)
- AMOTL1 (angiomotin like 1): (group enriched, 220098.7 Intensity)
- ANAPC5: (group enriched, 645748.9 Intensity)
- ANKIB1: (tissue enhanced, 4097839.2 Intensity)
- ANKRD27: (tissue enhanced, 1170748.4 Intensity)
- ANKRD50 (ankyrin repeat domain 50): (group enriched, 4898.0 Intensity)
- ANKRD54: (group enriched, 10671292.4 Intensity)
- ANKRD62: (tissue enriched, 90529.9 Intensity)
- ANLN: (group enriched, 7809659.2 Intensity)
- ANO2: (tissue enriched, 44727.8 Intensity)
- ANXA8: (group enriched, 24238496.8 Intensity)
- ANXA8L1: (group enriched, 1697410.8 Intensity)
- AP1S3: (group enriched, 257921.7 Intensity)
- AP3S2: (tissue enhanced, 3966230.1 Intensity)
- APAF1: (group enriched, 4158508.2 Intensity)
- APOB: (tissue enhanced, 933560498.9 Intensity)
- APOBR: (group enriched, 12954406.0 Intensity)
- APTX: (tissue enhanced, 288882.4 Intensity)
- AQP1: (tissue enhanced, 4314880.5 Intensity)
- ARHGAP18: (group enriched, 24264222.5 Intensity)
- ARHGAP31: (group enriched, 7350960.8 Intensity)
- ARHGAP8: (group enriched, 530012.6 Intensity)
- ARHGEF5: (group enriched, 1044385.4 Intensity)
- ARID1B: (tissue enhanced, 5782940.4 Intensity)
- ARL6IP1: (tissue enhanced, 2183549.2 Intensity)
- ATF5: (tissue enriched, 5127.6 Intensity)
- ATP11A: (tissue enhanced, 3875129.1 Intensity)
- ATP13A4: (group enriched, 422101.9 Intensity)
- ATP13A5: (group enriched, 2024848.6 Intensity)
- ATP6AP2: (group enriched, 10762006.2 Intensity)
- AVPI1: (group enriched, 253439.2 Intensity)
- AZI2 (5-azacytidine induced 2): (group enriched, 76996.2 Intensity)
- AZU1 (azurocidin 1): (tissue enhanced, 77998765.9 Intensity)
- B3GNT2: (group enriched, 543690.1 Intensity)
- B3GNT8: (tissue enriched, 1053767.2 Intensity)
- BACH1 (BTB domain and CNC homolog 1): (group enriched, 1671506.4 Intensity)
- BCL9L: (tissue enriched, 2311036.0 Intensity)
- BEND4: (tissue enriched, 20696.1 Intensity)
- BMP3: (tissue enriched, 120110.1 Intensity)
- BMPR2: (group enriched, 6184023.5 Intensity)
- BPIFB4: (tissue enriched, 75670.0 Intensity)
- BTK: (group enriched, 4381808.4 Intensity)
- BTN3A2: (group enriched, 25048.6 Intensity)
- BTNL9: (group enriched, 5843919.8 Intensity)
- C14orf39: (group enriched, 31579.8 Intensity)
- C1GALT1: (group enriched, 2276239.8 Intensity)
- C1orf116: (group enriched, 7913211.1 Intensity)
- C1orf162: (group enriched, 10657.1 Intensity)
- C20orf173: (tissue enriched, 374390.3 Intensity)
- C3orf49: (tissue enriched, 31627.7 Intensity)
- CALCRL: (tissue enriched, 1722976.9 Intensity)
- CALHM5: (group enriched, 371144.4 Intensity)
- CARD19: (tissue enhanced, 1586197.8 Intensity)
- CASP2 (caspase 2): (group enriched, 753003.6 Intensity)
- CATSPERB: (tissue enriched, 170507.5 Intensity)
- CAV2: (tissue enriched, 19270030.9 Intensity)
- CAVIN2: (tissue enhanced, 308731213.6 Intensity)
- CCDC102A: (tissue enhanced, 481009.7 Intensity)
- CCDC175: (group enriched, 289398.0 Intensity)
- CCDC68: (tissue enriched, 8932.6 Intensity)
- CCDC88A: (group enriched, 9856052.5 Intensity)
- CCL18: (group enriched, 744049.0 Intensity)
- CCN1 (cellular communication network factor 1): (tissue enriched, 777311.6 Intensity)
- CCR1: (group enriched, 76632.8 Intensity)
- CCRL2: (tissue enriched, 1687348.7 Intensity)
- CD247: (group enriched, 14459433.9 Intensity)
- CD300LF: (group enriched, 1861668.9 Intensity)
- CD3E: (group enriched, 2946293.9 Intensity)
- CD53: (group enriched, 1610391.7 Intensity)
- CD93: (tissue enhanced, 2600547.4 Intensity)
- CDC42BPG (CDC42 binding protein kinase gamma): (group enriched, 1447179.7 Intensity)
- CDH5: (tissue enhanced, 245021582.0 Intensity)
- CDKN2B (cyclin dependent kinase inhibitor 2B): (tissue enriched, 45672.1 Intensity)
- CDR2L: (tissue enriched, 280532.7 Intensity)
- CDS1: (group enriched, 348755.0 Intensity)
- CEBPE: (tissue enriched, 15916573.4 Intensity)
- CELSR1: (group enriched, 1133397.0 Intensity)
- CEMIP2 (cell migration inducing hyaluronidase 2): (tissue enhanced, 7920669.5 Intensity)
- CERS2: (tissue enhanced, 8121491.5 Intensity)
- CERS4: (group enriched, 916974.1 Intensity)
- CETP: (group enriched, 440126.2 Intensity)
- CFHR4 (complement factor H related 4): (group enriched, 281705.8 Intensity)
- CHD2: (tissue enhanced, 1094657.5 Intensity)
- CLDN18 (claudin 18): (tissue enriched, 7482438.2 Intensity)
- CLDN4: (tissue enriched, 440862.9 Intensity)
- CLDN5: (group enriched, 232596.6 Intensity)
- CLEC14A: (group enriched, 125909.9 Intensity)
- CLIC2: (tissue enhanced, 25648611.3 Intensity)
- CLIC3: (tissue enriched, 43124330.6 Intensity)
- CLIC5: (tissue enriched, 59414620.6 Intensity)
- CLN3: (group enriched, 13778.2 Intensity)
- CMTM4: (group enriched, 2190783.4 Intensity)
- CNEP1R1: (group enriched, 3582.8 Intensity)
- CNNM4: (group enriched, 128695.9 Intensity)
- CNOT11: (group enriched, 319712.2 Intensity)
- COCH (cochlin): (group enriched, 7722599.7 Intensity)
- COL26A1: (group enriched, 3868562.0 Intensity)
- COL4A3: (group enriched, 6535197.2 Intensity)
- COL4A4: (group enriched, 1661761.0 Intensity)
- COL6A6: (tissue enhanced, 128129334.2 Intensity)
- CORO2A (coronin 2A): (group enriched, 2627399.0 Intensity)
- CORO7: (group enriched, 22649197.1 Intensity)
- CPAMD8: (tissue enriched, 738061.9 Intensity)
- CRISPLD1: (tissue enriched, 285299.1 Intensity)
- CSNK1G1: (group enriched, 1019651.3 Intensity)
- CSNK1G3: (group enriched, 901238.1 Intensity)
- CSTF2T (cleavage stimulation factor subunit 2 tau variant): (tissue enhanced, 3838595.9 Intensity)
- CTDSPL: (group enriched, 12311.9 Intensity)
- CTSH: (tissue enhanced, 126303449.6 Intensity)
- CUX2: (tissue enriched, 23583.1 Intensity)
- CX3CL1: (group enriched, 11474.7 Intensity)
- CYB561: (tissue enriched, 5506170.7 Intensity)
- CYBA: (group enriched, 4965163.6 Intensity)
- CYBRD1: (tissue enhanced, 9808051.5 Intensity)
- CYP4B1: (group enriched, 706857.6 Intensity)
- CYS1: (group enriched, 896884.4 Intensity)
- CYTH1: (group enriched, 457147.2 Intensity)
- CYTH3: (group enriched, 1854687.6 Intensity)
- DACH1: (group enriched, 1310735.1 Intensity)
- DAPK2: (tissue enhanced, 1501378.6 Intensity)
- DCAF6: (group enriched, 18229664.1 Intensity)
- DCUN1D3: (group enriched, 385146.0 Intensity)
- DEF8 (differentially expressed in FDCP 8 homolog): (group enriched, 46436.8 Intensity)
- DENND3: (group enriched, 13861076.6 Intensity)
- DENND4A (DENN domain containing 4A): (tissue enhanced, 6029509.9 Intensity)
- DENND5A: (group enriched, 342695.9 Intensity)
- DENND6A: (tissue enhanced, 459450.0 Intensity)
- DIS3L: (tissue enriched, 1748694.0 Intensity)
- DNAJC16: (group enriched, 235668.3 Intensity)
- DOCK9: (group enriched, 3445540.3 Intensity)
- DOK1: (group enriched, 411053.0 Intensity)
- DOK3: (group enriched, 1967159.2 Intensity)
- DRC11: (group enriched, 776861.0 Intensity)
- DSTYK: (group enriched, 147340.3 Intensity)
- DTX1: (tissue enriched, 3013169.7 Intensity)
- DUOX1: (group enriched, 5751658.9 Intensity)
- DUOXA1: (tissue enriched, 16769.2 Intensity)
- DYNC1I1: (tissue enriched, 96294072.4 Intensity)
- EBAG9: (tissue enhanced, 1931211.5 Intensity)
- ECSCR: (group enriched, 1585174.5 Intensity)
- ELAPOR2: (group enriched, 219271.2 Intensity)
- ELOA: (group enriched, 185767.7 Intensity)
- EMCN: (group enriched, 13355.9 Intensity)
- EML5: (group enriched, 23191.6 Intensity)
- EMP2 (epithelial membrane protein 2): (tissue enriched, 18226.6 Intensity)
- EPB41L5: (tissue enhanced, 6432689.1 Intensity)
- ERBB3: (tissue enriched, 46964.9 Intensity)
- ERCC3: (group enriched, 274967.7 Intensity)
- ERG: (group enriched, 436137.1 Intensity)
- ESRP2: (group enriched, 1010642.1 Intensity)
- ESYT3: (tissue enriched, 1609635.9 Intensity)
- EVA1B: (group enriched, 244135.1 Intensity)
- EVI5: (group enriched, 64703.1 Intensity)
- EVPL: (tissue enhanced, 147809283.0 Intensity)
- FAABTP: (group enriched, 1205224.8 Intensity)
- FADS3: (tissue enriched, 13764.6 Intensity)
- FAM151B: (tissue enhanced, 17160.1 Intensity)
- FAM167A: (tissue enriched, 6981.9 Intensity)
- FAM178B: (tissue enriched, 36353.6 Intensity)
- FAM184A: (tissue enhanced, 1305862.0 Intensity)
- FAM184B: (tissue enriched, 119874.3 Intensity)
- FBXO38: (group enriched, 347792.8 Intensity)
- FBXO39: (tissue enriched, 12567.8 Intensity)
- FBXW9: (group enriched, 8702339.3 Intensity)
- FCGR2A: (group enriched, 1656285.5 Intensity)
- FDFT1 (farnesyl-diphosphate farnesyltransferase 1): (tissue enhanced, 2531615.2 Intensity)
- FGB: (tissue enhanced, 1622998842.3 Intensity)
- FGD6: (tissue enriched, 807607.2 Intensity)
- FGF17: (tissue enriched, 23845.2 Intensity)
- FGG: (tissue enhanced, 1539572995.2 Intensity)
- FHIP1A (FHF complex subunit HOOK interacting protein 1A): (group enriched, 86759.1 Intensity)
- FLRT3: (group enriched, 5405886.3 Intensity)
- FLVCR2: (tissue enhanced, 460363.5 Intensity)
- FMNL1: (group enriched, 20753358.5 Intensity)
- FOLR1: (group enriched, 19514046.3 Intensity)
- FOXD4: (tissue enriched, 43884.2 Intensity)
- FPGS: (group enriched, 408112.2 Intensity)
- FRY: (tissue enriched, 7789287.9 Intensity)
- FYN: (group enriched, 6078072.0 Intensity)
- FZD1: (tissue enriched, 8774017.4 Intensity)
- FZD5: (tissue enriched, 244790.0 Intensity)
- GALNT12: (group enriched, 30321872.2 Intensity)
- GALNT4: (tissue enriched, 42090362.7 Intensity)
- GAS2L1: (group enriched, 2916716.3 Intensity)
- GBP1: (tissue enhanced, 48161813.8 Intensity)
- GBP5: (group enriched, 11926923.1 Intensity)
- GDPD3: (tissue enhanced, 629714.2 Intensity)
- GGA2: (group enriched, 7704182.8 Intensity)
- GJA5: (tissue enriched, 224731.0 Intensity)
- GNPAT: (group enriched, 1115850.0 Intensity)
- GPA33: (group enriched, 12369590.6 Intensity)
- GPALPP1: (tissue enriched, 8218382.6 Intensity)
- GPR39: (tissue enriched, 716181.9 Intensity)
- GPRC5A: (tissue enriched, 21845199.5 Intensity)
- GRAMD1A: (group enriched, 963756.6 Intensity)
- GRAMD4: (tissue enhanced, 904847.5 Intensity)
- GRK5: (group enriched, 1089146.4 Intensity)
- GSAP: (group enriched, 75645.0 Intensity)
- GTF2E1: (group enriched, 1933706.3 Intensity)
- GTPBP2: (group enriched, 6411848.6 Intensity)
- GUCY1A2: (group enriched, 2451483.7 Intensity)
- GUF1: (group enriched, 1358599.1 Intensity)
- GZMA (granzyme A): (group enriched, 3194153.9 Intensity)
- GZMH (granzyme H): (group enriched, 591903.6 Intensity)
- H2BC26: (group enriched, 434557.4 Intensity)
- HABP2: (group enriched, 8676545.3 Intensity)
- HCK: (group enriched, 8867332.0 Intensity)
- HEATR5A (HEAT repeat containing 5A): (group enriched, 3201945.8 Intensity)
- HEG1: (group enriched, 148976.1 Intensity)
- HERC1: (tissue enhanced, 8907246.0 Intensity)
- HIVEP1: (group enriched, 32521.7 Intensity)
- HLA-DMB: (group enriched, 1937756.0 Intensity)
- HLA-DPA1: (group enriched, 10027519.9 Intensity)
- HLA-DPB1: (group enriched, 91140035.2 Intensity)
- HLA-DRA: (group enriched, 164250826.7 Intensity)
- HLA-DRB1: (group enriched, 36529406.4 Intensity)
- HOXA5: (tissue enriched, 9490.7 Intensity)
- HPGD: (tissue enhanced, 12890350.6 Intensity)
- HPR: (tissue enhanced, 22324203.8 Intensity)
- HR: (tissue enriched, 123491.6 Intensity)
- HSD17B4: (group enriched, 255949046.6 Intensity)
- HYDIN: (group enriched, 3514139.6 Intensity)
- ICAM1: (group enriched, 137496284.8 Intensity)
- IFT22: (group enriched, 4929654.3 Intensity)
- IGF1R: (tissue enhanced, 1257116.6 Intensity)
- IGHG4 (immunoglobulin heavy constant gamma 4 (G4m marker)): (tissue enhanced, 88627588.8 Intensity)
- IGHM: (tissue enhanced, 1466100997.9 Intensity)
- IGHV1-2: (group enriched, 3289515.5 Intensity)
- IGHV1-24: (tissue enriched, 578748.2 Intensity)
- IGHV1-45: (tissue enriched, 3509934.9 Intensity)
- IGHV1-69-2: (tissue enriched, 6846.5 Intensity)
- IGHV2-70: (group enriched, 808762.2 Intensity)
- IGHV3-64: (group enriched, 423441.5 Intensity)
- IGHV3-73: (tissue enhanced, 1346683.3 Intensity)
- IGHV4-34: (tissue enriched, 5383862.9 Intensity)
- IGKV1-6: (group enriched, 4218695.9 Intensity)
- IGKV1D-16: (tissue enhanced, 21649.0 Intensity)
- IGLV10-54: (group enriched, 742502.0 Intensity)
- IGLV2-23: (tissue enriched, 71098.2 Intensity)
- IGSF3: (group enriched, 10927444.6 Intensity)
- IL18R1: (group enriched, 194142.3 Intensity)
- IL21: (group enriched, 744803.7 Intensity)
- IL3RA: (group enriched, 1456398.8 Intensity)
- INMT: (tissue enhanced, 44791362.9 Intensity)
- IREB2: (tissue enhanced, 3033370.3 Intensity)
- IRF6 (interferon regulatory factor 6): (tissue enriched, 11070171.6 Intensity)
- IRS1: (tissue enhanced, 12006072.5 Intensity)
- IRX6: (tissue enriched, 72030.2 Intensity)
- ITGAD: (group enriched, 16126.0 Intensity)
- ITPR3: (tissue enriched, 40370175.4 Intensity)
- JAG1: (group enriched, 60805.6 Intensity)
- JAK2: (group enriched, 1559148.0 Intensity)
- JAML: (tissue enriched, 2592035.8 Intensity)
- JMJD6: (tissue enhanced, 699766.8 Intensity)
- KBTBD2: (group enriched, 1401806.0 Intensity)
- KCNF1: (tissue enriched, 1308536.6 Intensity)
- KCNJ10: (group enriched, 997139.5 Intensity)
- KCNJ15 (potassium inwardly rectifying channel subfamily J member 15): (tissue enriched, 14041.7 Intensity)
- KCNJ8: (tissue enriched, 2990.2 Intensity)
- KHDRBS2: (group enriched, 2147129.3 Intensity)
- KIAA0408: (group enriched, 1895877.7 Intensity)
- KIAA0753: (tissue enriched, 36441.8 Intensity)
- KIF27 (kinesin family member 27): (tissue enriched, 16858.2 Intensity)
- KRIT1: (tissue enhanced, 295652.1 Intensity)
- KRT19: (tissue enhanced, 1877543485.5 Intensity)
- KRT25: (group enriched, 66618.8 Intensity)
- KRT27: (group enriched, 2263618.6 Intensity)
- KRT32: (tissue enriched, 46826721.8 Intensity)
- KRT35: (tissue enriched, 1445139.2 Intensity)
- KRT7: (group enriched, 779614250.5 Intensity)
- KRT71: (group enriched, 939875.9 Intensity)
- KRT82: (group enriched, 3707818.3 Intensity)
- KRT83: (tissue enriched, 6566941.4 Intensity)
- KRT85: (group enriched, 120186971.9 Intensity)
- LAIR1: (group enriched, 3104589.1 Intensity)
- LAMA3: (tissue enriched, 115138620.8 Intensity)
- LAMB3 (laminin subunit beta 3): (tissue enriched, 54380967.7 Intensity)
- LAMC2: (tissue enriched, 60706913.7 Intensity)
- LAMP3: (tissue enriched, 3758053.9 Intensity)
- LARP1B: (tissue enhanced, 621477.6 Intensity)
- LATS1 (large tumor suppressor kinase 1): (group enriched, 289737.9 Intensity)
- LDLR: (group enriched, 1952312.4 Intensity)
- LEMD3: (group enriched, 1827847.0 Intensity)
- LENG1: (group enriched, 835037.7 Intensity)
- LEP: (group enriched, 334460.1 Intensity)
- LHFPL2: (group enriched, 612791.1 Intensity)
- LILRA6: (tissue enriched, 47245.8 Intensity)
- LILRB2: (group enriched, 586758.8 Intensity)
- LLGL2: (tissue enhanced, 29830163.1 Intensity)
- LMO7: (group enriched, 160449975.2 Intensity)
- LMTK3: (group enriched, 26420468.5 Intensity)

Gene class: Elevated expression in lung (tissue (protein))
